Set: 11-beta-hydroxylase deficiency
Species: Homo sapiens
Database: Enrichr library Rare Diseases AutoRIF ARCHS4 Predictions
Set type: genes associated with a disease
Resource: https://amp.pharm.mssm.edu/geneshot/

Genes (200):
A1CF, ABCA5, ABCA8, ADAM12, ADAMTSL2, AGFG2, AKR1B15, ALDH3A2, ANGPT4, AOX1, AP000769.1, APOC3, ARFGEF2, ARFGEF3, ARHGEF12, AS3MT, ASB4, ASPA, AVPR1A, B4GALNT2, BIRC6, BLTP1, C2CD2, C4B, C7,
CCDC122, CCN3, CD46, CEP350, CFAP69, CFC1, CGB3, CGB8, CHGB, CIMIP2B, CLN5, COBLL1, COQ8A, CPE, CPEB4, CRYBA2, CSH1, CSH2, CSHL1, CYP11A1, CYP11B1, CYP17A1, CYP21A1P, CYP21A2, CYP3A5,
CYP4V2, CYSTM1, DHCR24, ELAPOR1, ELL2, EPHX2, ERVV-2, ERVW-1, F10, FAM228B, FAP, FDX1, FDXR, FOXO4, FREM2, FRK, GASK1B, GATA6, GC, GH2, GLS, GNRH2, GNRHR, GOLGA4, GPR78,
GRAMD1B, GSTA1, HERC1, HPGD, HSD3B1, HSD3B2, HTRA4, INHA, INTU, ISM2, ITGA1, KCNC4, KCNJ5, KCNK3, KCNQ1, KMT2C, LCLAT1, LDLR, LEAP2, LNPEP, LPGAT1, LYVE1, MAN1A1, MAP3K15, MAP3K5,
MBNL2, MBNL3, MC2R, MCF2L2, MIA2, MOB1B, MPV17L, MYO7A, MYORG, N4BP2L2, NAA20, NR3C2, NR5A1, NRK, PAGE4, PAPPA, PAPPA2, PAPSS2, PATJ, PCNX1, PCSK2, PDE3B, PDGFD, PDK4, PEG3,
PEMT, PGF, PLD1, PPM1A, PSG1, PSG11, PSG3, PSG4, PSG6, PSG7, PSG8, PSG9, PTEN, PXMP4, QPCT, RALGAPA1, RBM47, RFX6, RGN, RGPD5, RIN2, RORA, RPAP2, RREB1, SAR1B,
SCARB1, SCG5, SECISBP2L, SERPINA10, SERPINA5, SH3TC2, SH3YL1, SIGLEC11, SLC16A7, SLC16A9, SLC23A2, SLC30A8, SLC35F5, SLC38A4, SLC40A1, SLC47A1, SLC7A14, SLC7A2, SMG1, SOAT1, SPG11, SPTLC3, STAR, STEAP4, SULT1B1,
SULT2A1, SVEP1, TBC1D4, TBX3, TCP11L2, TGFBR3, TIGD1, TM4SF4, TMEM176B, TMEM236, TMEM245, TNXA, TOR1AIP2, TPD52L1, TRPM6, TRPV6, TTR, UBR3, UNC80, VPS13C, VWA5B2, WDFY3, ZBTB37, ZFAT, ZNF275
